# MAFA (MAF bZIP transcription factor A)

Organism: Homo sapiens
Source: ChEA3 tissue library, breast
Content: genes co-expressed with the factor in samples of this tissue

Co-expressed genes (300):
GK2 JPH3 SOX3 PITX3 SYF2P1 RP11-347H15.6 RP11-113D6.3 TOMM22P3 OR10B1P RP11-788A1.1 RPL17P35 PRSS3P5 CTBP2P3 AC016696.1 WBP1LP11 RPL12P40 TSEN15P3 REM2 RP11-12D5.3 IGHV3-54 RP11-158C21.2 HTR1A KRTAP9-12P RP11-457P14.6 IFNA5
RPL12P45 RPL30P6 SLC6A18 KRTAP12-4 RP1-144C9.2 FKBP4P8 ERVW-2 SLC22A11 KCNV2 SOX21 ZACNP1 MYO1H RP11-350E12.5 RP11-758I14.2 RP11-643N23.2 FTLP16 OR7E97P RP5-1014O16.1 AC006326.3 RP4-620E11.5 SLC66A2P1 OR5F2P SDHCP1 KRT18P14 AC114783.1
CNN2P1 NAP1L4P2 OR7A10 H1-7 CHCHD4P5 RPL23AP3 RP11-136I13.1 PPY IL27 RPL6P2 CLIC4P3 CD300C KRTAP10-12 RP4-673D20.3 OR2J3 RP6-29D12.2 KRT3 CFL1P8 RP11-139E19.2 OR10H5 OR51A5P GLRA4 OR13J1 TMEM59L RPN1
PSMA3P1 OR6C75 GPHB5 HMGN2P21 RP11-320P11.1 MTND4P8 PRM2 RP11-368M16.6 CTD-2021A8.2 CNIH2 LETM1P2 KRT35 ACTL7A TRGV5P GEMIN8P3 GSTM2P1 TSEN2P1 FKBP4P7 OR5M3 RPL23AP83 TEX44 AL356806.3 RP11-832N8.1 RPL12P18 RABGEF1
PHOX2A RP11-328P23.2 AC005255.6 DEFT1P MYBPC3 RP11-566K19.8 TRBV7-2 LRRC3C CYCSP44 RP4-756H11.4 PRM3 RP11-216M21.8 SLC29A4P1 ASIP TRBV29OR9-2 EGLN1P1 CYCSP40 TMEM38A RP11-629P16.1 RPL36AP33 PAICSP2 SIGLEC20P OR8D2 FAM25BP LCN8
OR2AG2 CDH16 RAB6B RP11-535I24.2 STOML1 RP11-388E23.3 CDRT15 ZNRF4 RP11-767C4.1 RP11-160N1.8 TRBV20OR9-2 SLC5A11 TRBV10-3 RP11-336N8.2 SLC25A5P9 ATP6V1E1P1 QRFP OR6L1P VPS37D MAPKAPK5P1 GS1-388B5.3 SUPT20HL1 C20orf202 ADGRB2 SCRT1
SPATA31F3 TNP2 RPSAP65 OR7H1P RP11-374M1.10 OR7E19P RP11-415K20.1 DPF1 CCDC63 RPS17P8 MBL3P SLX9P3 NYNRIN CTD-2571E19.3 KIR2DS4 OR9Q2 RP11-340I6.5 OR14K1 CTD-2195M18.2 TNFRSF8 RP11-203F10.1 SAGE3P KIF4B ZSCAN1 RPL12P43
OR7E154P FTLP4 MAGEE2 CICP11 OR8R1P ABCC6P2 RP11-364M6.1 C11orf87 RP11-146D12.5 TARS2P1 APOBR CYP11B2 RP11-1166P10.6 SCN2B CTD-2026D23.1 SLC25A47P1 NKX6-1 RP11-561N12.5 SLC6A2 SRRM4 PPP2R2B RPL23AP72 YPEL4 DKKL1P1 ESPNL
AC012354.8 OR51V1 RUNDC3B CDV3P1 BSN CCM2L CHCT1 RP11-77O7.1 GAST GHRHR RPL35AP35 CD40 GPR148 TRIM60P19 DBX1 PHKG1P2 RP11-555K2.2 IGHV1-24 FGD2 ALG1L12P PRPF40B BHLHE23 RP11-814E24.3 ABC12-47964100C23.1 RPS2P1
ARF1P3 LUZP2 PRDM10 RPL23AP41 USP17L5 RP1-319M7.2 PAICSP3 KASH5 RPL23AP12 RP4-593M8.1 TEX26 HNRNPDLP4 PROK1 OR8A1 HGH1 RCC2P4 RP1-95L4.4 NTN1 GPC5 CTD-2587H24.1 NPAS4 DNAH17 RP11-639F1.3 SDSL FAM153CP
TRBV11-3 ANKRD23 RP11-613E4.4 OR2Y1 RP11-344N17.12 RP11-478C1.8 FAM166AP10 TPT1P8 TEX13D ATP5MC2P1 DOCK11P1 RP11-172C16.4 RP11-740N7.4 SIGLEC1 SUMO2P3 SLC25A6P1 HMGB3P23 SLC22A25 RP11-497H16.7 TRBC1 RP11-219H23.2 ASMT HRK RP11-568K15.2 ERP29P1
RP11-385J1.3 AC118758.1 TMEM179 OR51T1 RP11-149F8.4 ABHD17AP9 DGKG PCMTD1P2 ALX1 MTCO1P14 ISM2 GARIN5B AC027612.4 NTRK1 OR7A15P TBX4 WAS OR1S2 HSPB9 SOX8 GPR142 SFRP5 OR1E1 CD101 OR4C11
